# defense response to Gram-positive bacterium (GO:0050830)

Organism: Drosophila melanogaster
Source: FlyEnrichr library GO Biological Process GeneRIF
Set type: genes linked to the term through PubMed papers that mention both

Genes (12):
CecA1, lectin-24A, Tl, 192347, senju, PPO1, CecB, Fur1, AttA, Rac2, Myd88, PPO2
